Organism: Rattus norvegicus
Source: Rat Genome Database disease ontology annotations
Evidence codes: ISO sequence orthology

Genes annotated directly (2):
- Mefv (MEFV innate immunity regulator, pyrin): ISO from ClinVar PMID:22995991
- Tnxb (tenascin XB): ISO from ClinVar PMID:24088041

Disease: bursitis
A connective tissue disease that is characterized by the inflammation of bursae, small, fluid-filled sacs that cushion the bones, tendons and muscles near your joints.
Identifier: DOID:2965
Synonyms: adhesive capsulitis; capsulitis
Parent terms: is a connective tissue disease
